Protein Synthesis: Valine
Rattus norvegicus, PathWhiz, Enrichment Map gene sets

Identifier: PW120528
Note: members projected from human orthologs

Genes (60):
- Rpl23 (ribosomal protein L23)
- Rps23 (ribosomal protein S23)
- Rps26 (ribosomal protein S26)
- Rpl30 (ribosomal protein L30)
- LOC100360522 (ribosomal protein P1-like)
- Uba52 (ubiquitin A-52 residue ribosomal protein fusion product 1)
- Rpl10 (ribosomal protein L10)
- Rpl35a (ribosomal protein L35A)
- Rps25 (ribosomal protein s25)
- Rps11 (ribosomal protein S11)
- Rpl15 (ribosomal protein L15)
- Rplp2 (ribosomal protein lateral stalk subunit P2)
- Rack1 (receptor for activated C kinase 1)
- Rps2 (ribosomal protein S2)
- Rpl31 (ribosomal protein L31)
- Rpsa (ribosomal protein SA)
- Rps10 (ribosomal protein S10)
- Rps19 (ribosomal protein S19)
- Rpl37 (ribosomal protein L37)
- Rpl24 (ribosomal protein L24)
- Rpl19 (ribosomal protein L19)
- Rpl35 (ribosomal protein L35)
- Rpl34 (ribosomal protein L34)
- Rpl4 (ribosomal protein L4)
- Rps17l2 (ribosomal protein S17 like 2)
- Rpl32 (ribosomal protein L32)
- Rps3 (ribosomal protein S3)
- Rps15a (ribosomal protein S15a)
- Rplp0 (ribosomal protein lateral stalk subunit P0)
- Rpl28 (ribosomal protein L28)
- Rpl26 (ribosomal protein L26)
- Rps14 (ribosomal protein S14)
- Rpl14 (ribosomal protein L14)
- Rpl22 (ribosomal protein L22)
- Rps5 (ribosomal protein S5)
- Rps6 (ribosomal protein S6)
- Rps29 (ribosomal protein S29)
- Rps16l1 (ribosomal protein S16 like 1)
- Rpl18 (ribosomal protein L18)
- Rps8 (ribosomal protein S8)
- Rpl27 (ribosomal protein L27)
- Rpl27a (ribosomal protein L27A)
- Rpl13 (ribosomal protein L13)
- Rpl11 (ribosomal protein L11)
- Rps18l1 (ribosomal protein S18-like 1)
- Rpl7 (ribosomal protein L7)
- Rpl8l1 (ribosomal protein L8 like 1)
- Rps7 (ribosomal protein S7)
- Rpl13a (ribosomal protein L13A)
- Rpl39 (ribosomal protein L39)
- Fau (FAU ubiquitin like and ribosomal protein S30 fusion)
- Rpl3 (ribosomal protein L3)
- Rps27 (ribosomal protein S27)
- Rpl18a (ribosomal protein L18A)
- Rps12 (ribosomal protein S12)
- Rps20l2 (ribosomal protein S20 like 2)
- Rps3a (ribosomal protein S3a)
- Rpl23a (ribosomal protein L23A)
- Rps21 (ribosomal protein S21)
- Rpl17 (ribosomal protein L17)
